# Triprolidine H1-Antihistamine Action

Organism: Homo sapiens
Source: SMPDB, Enrichment Map gene sets

Genes (8):
- PLCB1 (phospholipase C beta 1)
- GNB1 (G protein subunit beta 1)
- HRH1 (histamine receptor H1)
- GNAQ (G protein subunit alpha q)
- GNG2 (G protein subunit gamma 2)
- NFKB1 (nuclear factor kappa B subunit 1)
- ITPR1 (inositol 1,4,5-trisphosphate receptor type 1)
- PRKCB (protein kinase C beta)

Identifier: SMP0057581
